Organism: Homo sapiens
Source: Harmonizome dataset CTD Gene-Disease Associations
Set type: disease
Association: gene-disease associations by manual literature curation
Measurement: association by literature curation

Genes (803):
APAF1, TGFB2, TFAP2A, JAG1, VSX1, IFT122, CECR, BMPR1B, BMPR1A, CRPPA, SH3PXD2B, FREM1, TGFBR2, APC, NDST1, FOSB, RAB2A, CFLAR, ARC, IKBKB, FGF8, HHIP, FOSL2, ATF4, EEF1A1,
LMO7, COL1A2, HDAC3, ALDH2, CDK5, NRP1, BAX, QARS, F2R, APOLD1, JUNB, PRSS35, RND2, MAP1B, CAMK2D, PRDX2, MYOM1, SYNPO2, SHH, JUND, MTPN, GNB4, CAMK2B, CCZ1, AIF1L,
NFS1, PRKCE, HSPB2, DUSP1, FUT4, PRKCB, GRIA3, PRICKLE2, RAC1, HSPB1, BCL2, MTA1, C1QTNF4, MAT2A, BCL2L11, ACIN1, VCL, SYP, SMAP2, KREMEN1, ITGA5, RPSA, PATJ, NAA15, MANEA,
DDIT3, BAK1, SLC32A1, GRIK5, GRIA4, STK10, SNCA, TENM3, WNT5B, TCF4, TKT, TYW5, CRTAC1, RCSD1, GPM6B, DLG4, GRIK2, CTSB, GRIA1, USP9X, BNIP3L, ACTB, CRYBA2, ENAH, KCNB1,
SPAG6, CAMK2G, PLPP2, ARPP19, DDX6, EZR, F11, CTSD, PXMP2, ADAM19, NCALD, DNM3OS, MYLK, CIAO1, ABCA5, STXBP1, GSTO1, GSK3B, PRKCD, ATXN1, BZW1, GNB2, DDR2, NFKB1, CX3CL1,
PDYN, GFAP, GAP43, JAK1, PFN1, COX6A1, TOP3B, TMEM9B, ITGA1, NR4A1, TFDP2, FUBP1, ACTR3, SON, MID1IP1, SERPINA1, BCL2L1, IGFBP3, HSF1, STXBP4, SLC25A37, EHMT2, NFYB, EEF1A2, GLRB,
IGFBP2, ADARB1, GRINA, IL10, PLPP1, SPARCL1, VAT1, CASP9, RAB35, EPHA8, ALDOA, OCLN, PSMC6, SDS, AK3, HDAC5, HNRNPU, HSPA8, GIMAP5, DSP, PPIB, HSPB6, SRRT, VTI1A, FREM2,
SH3GL1, GRIP1, HSP90AB1, SYNE1, IL18, BAD, IGLON5, INHBA, MBP, PBX1, FGFR1, LSAMP, ANGPTL7, RGS7BP, ARGLU1, KAT7, TMEM125, NEUROG1, CTNNBIP1, SLC4A8, INHA, NRP2, STAT5B, ALAS1, PIK3R3,
ILK, MMP9, TAF6, SLC35A3, BNC1, ITPRID2, FDFT1, MGA, PAK1, EGR2, EGR1, XIAP, GFRA1, USP39, VPS4A, CBLN1, CBLN2, RTN2, PCDH8, CRYBG3, ZDHHC21, DOCK5, MRC2, CREBBP, ROCK2,
TUBB2B, SLC4A4, SELP, PPARD, PIK3R1, PRMT1, GRM1, RPS6KA1, FBXL3, TNFAIP2, PDE4DIP, TMOD4, MEGF10, SNCAIP, CCDC93, ABHD15, TH, CDH1, TRAF2, GRIN1, RBBP4, GLUL, RNF115, PENK, COL9A2,
CASD1, TRIM33, SNRNP200, KLHL14, HAND2, COIL, PKNOX2, SS18, DIPK1A, SLC75A1, ST8SIA3, TET1, SHOX2, CPS1, TNFRSF11B, MET, ACTA2, IGF2R, GRIA2, WARS1, ACTG2, ADORA2B, CALB1, CYBA, BID,
RAB25, CCNT1, NCBP1, KLHL12, FILIP1, UBE2I, ERCC8, FABP2, GABRB1, NTM, CTSF, GLOD4, SLC36A1, LCK, ADAM17, FLOT2, CHRDL1, MPHOSPH9, HPS1, IKZF2, MAP2K2, AIMP2, CSGALNACT2, PRDX1, ATP6AP1,
ADAT2, CREB3, TFAP4, GTF2A2, PRPF18, MECP2, JUN, IGF2, RBM38, GRWD1, ANKRD44, MYO9B, SPOCK3, CAT, USP25, RBM47, SLC49A4, IGSF8, TAGLN3, SYBU, TMCC3, FMN2, SEMA3E, CCND3, TNNI3,
CCND1, ARRDC3, COL3A1, SYT5, STIM1, ATPAF1, GUCY1A1, LYN, TRMT6, PLOD2, ARHGEF1, STYX, NPY, EDNRB, ZFPM2, PCDH17, CFL2, OLA1, PRUNE2, SCG3, ABAT, SPTAN1, KIDINS220, ZNF207, HIVEP3,
AMFR, ATP6V0D1, BLMH, HLA-G, GPR88, CEP68, SERTAD4, LYST, SESTD1, RASSF3, RAB3C, RICTOR, TRIP10, CHDH, EYA2, BDNF, ATP2B1, CNR1, NCF1, WNT5A, EGR3, ALCAM, CRYAB, GRM8, CDK12,
MMP13, ERBIN, CREB1, NDUFB4, RO60, SART1, SPAG4, PBX3, YKT6, NANS, NDRG2, RASGRP2, LIN7B, MSRB3, SYT4, YWHAZ, GPX1, CANX, TGIF1, STX1B, CCDC88A, PPP3CA, GRM3, UBE2V2, AGFG1,
NAPA, PDZRN3, EIF5B, POLR2F, TSPAN2, RORB, ELMO1, EPHB3, GRIK3, ZKSCAN1, STRIP2, HPCA, HGF, PER1, SPTBN1, ASB12, THSD7B, FIZ1, VSTM2A, SFPQ, ATRX, HCLS1, BCL11B, UBE2A, LYSMD2,
HNRNPH3, GRIK1, UNC13B, TMTC1, PURB, EFNB3, NETO2, CDON, PCBD1, PANK3, LHFPL2, SPTBN2, CUL5, GATM, ADA, CTSK, ACP5, TF, IFNG, PMAIP1, SCARB1, RGS4, SNCB, SSR2, ARPP21,
EPHA7, HNRNPC, IGF1R, METRN, STAMBPL1, CBR3, ACTG1, TIMP2, SDC4, DDHD1, SQSTM1, SBNO1, UGCG, KCNA1, PDIA4, SEPTIN9, PCBP1, SEMA6D, PJA2, RAB6A, TLE3, JADE1, RDH10, LPGAT1, RAB11B,
PLCB3, RPS9, PRKCZ, NTS, MAP2, HIPK3, SGCB, HECA, FASTKD4, UBE2K, PTPRA, FZD6, RERG, DVL1, PEX2, ZCCHC7, SOSTDC1, CLIC5, FLRT3, EHD2, MAP6, AMPH, RAD17, TOMM70, TLE5,
MYL6, KLF5, UBE2QL1, INKA1, STX1A, IRAK3, KCND3, TBL1X, PLEKHA5, SEPTIN4, TSPAN5, ADCY2, TRPS1, HOMER2, SLC18A2, CBS, TMPO, ABCC5, HAL, ATF6, DNMT3B, FOS, CDC25A, PLPP3, GIPC1,
CLK4, KCNAB1, SCHIP1, SGK3, GDNF, DLST, CRY2, TMEM106B, GPRC5B, BHMT, IGSF1, PPP1R1B, PTK2B, NR3C1, GATA3, SOCS2, RPS16, TNFRSF14, TGFBR1, ATP5PF, RBM5, RPS11, HSPB7, KDM4B, SEMA6A,
DNAJB5, SRSF11, CDK16, SLC44A1, DNPH1, PBX2, CAPZB, SPRY1, SESN3, SLC38A1, MN1, PDE10A, AP1S2, AIMP1, PIK3CB, IL6ST, SERPINH1, HSPD1, PER2, RBP1, KCTD18, NOL12, NCF2, MEIOB, SOHLH1,
LIX1, MISO1, CORO2A, CCDC102A, CDC42, PABPC4L, SH3GLB1, ZMIZ1, PCP4, RAB11A, DUSP16, RBM24, STK38, SCLY, MBD2, PARVA, COL1A1, UCHL1, PSAT1, VCAM1, PTPN21, KIF3A, CYP51A1, HSPA4, RBM12,
ADCY9, TMED5, MYO10, VAMP1, TMED9, EIF4EBP2, NPTX2, HAO1, CLDN11, EPHA4, SRSF10, PPFIBP1, CLOCK, TPBG, MEF2D, TNFRSF1A, CALCA, GSTT1, PIM1, PIK3CA, FILIP1L, PIK3C2A, FRMD4B, ARHGAP5, PCM1,
PIK3R5, COL14A1, EPHB2, GLRX3, PSMD11, PTER, MGLL, FSHB, SERPINB2, FGG, CYP7B1, PHB1, NGF, RBM25, EMC10, KDM5B, SERPINB4, PITX2, CYCS, RIN2, WNK3, MATR3, LPP, BCAT2, MAL2,
NNAT, AKT3, ELF1, PRDM2, MSI2, MYO5B, TIMM17A, GPX7, NFATC4, FUCA1, SNX30, CYP26A1, GJD2, CMTM5, AARSD1, GJA1, JCAD, TTLL6, LRRC57, FAM184A, LONRF2, RESF1, CEND1, GLT8D2, CDC25B,
KLF9, CCN2, MAPKAPK3, CASP8, RAI14, CAP2, HES5, TCF12, NEFL, PPP1R2, OPRK1, TFF2, TAP2, NRN1, PPIC, ADAMTS9, SPAG9, SLC20A2, PREP, DTNA, GAS2, CXXC5, SLC25A33, PCNA, FADS2,
S100A4, CD36, NEFH, HDAC1, NTRK2, SMAD2, GAPDH, ENPP2, PDE4B, LGR4, CD93, MLLT11, FAM107A, DNAJC12, PRKCQ, CREM, BTG1, ADORA2A, SLC1A2, GAD1, FOXO1, TNIK, PAX8, G0S2, SEMA5A,
ATP5MC3, SIRT2, TACC1, MYBL1, CPD, SLK, SIKE1, CPEB4, SLC4A7, C6, INA, RUNX1T1, MBNL1, ARF6, SMOC2, NEXN, ST3GAL6, CRYM, CLTB, PLP1, MAPK3, FAS, NFKBIA, COL19A1, CACNG6,
UBXN4, UBXN2A, ANKRD54, PLAC1, CADM2, HOXD12, TMBIM6, IQCE, SHD, CFAP97, MFAP3, POU2AF3, CCDC22, MYL1, XDH, COX6B1, CLU, PSME4, TAF1D, SRPX, COX6C, SHANK2, CYP39A1, RAB3D, NOX4,
ITPR1, B2M, FTL, FGA, SLC10A1, IL2, LAMA2, ARID5B, RRBP1, B4GALT1, PRKAR1A, PTPN3, TANK, EEF1D, PRKCI, MAPK1, EIF2S1, CEBPB, EIF2AK3, SSR3, TSLP, UBE2D2, CDH2, ILF3, MARCKSL1,
TYRP1, SSR1, NRTN

Gene set: Eye Abnormalities
disease cluster belonging to disease group vision (Genetic Association Database)
Link: http://ctdbase.org/detail.go?type=disease&acc=MESH:D005124
